# SREBP signaling pathway

Organism: Macaca mulatta
Source: Gene Ontology annotations
Aspect: biological process
Evidence codes: IBA biological aspect of ancestor; IEA electronic annotation

The series of molecular signals from the endoplasmic reticulum to the nucleus generated as a consequence of decreased levels of one or more sterols (and in some yeast, changes in oxygen levels) and which proceeds through activation of a sterol response element binding transcription factor (SREBP) to result in up-regulation of target gene transcription.

Genes annotated directly (4):
- PLPBP (pyridoxal phosphate binding protein): involved in, IEA
- ERLIN2 (ER lipid raft associated 2): involved in, IEA; IBA
- SREBF1 (sterol regulatory element binding transcription factor 1): involved in, IEA
- SREBF2 (sterol regulatory element binding transcription factor 2): involved in, IEA

Genes annotated directly: involved in, IBA; IEA (5):
- SCAP (SREBF chaperone)
- INSIG2 (insulin induced gene 2)
- ERLIN1 (ER lipid raft associated 1)
- INSIG1 (insulin induced gene 1)
- ARHGEF10L (Rho guanine nucleotide exchange factor 10 like)

Identifier: GO:0032933
Synonyms: endoplasmic reticulum to nucleus sterol response pathway; endoplasmic reticulum-nuclear sterol response pathway; ER to nucleus sterol response pathway; ER-nuclear sterol response pathway; positive regulation of sterol regulatory element binding protein target gene transcription; positive regulation of sterol regulatory element binding protein target gene transcription involved in sterol depletion response
Parent terms: is a ER-nucleus signaling pathway; is a cellular response to sterol depletion
